# inner nurse cell ring canal rim

Organism: Drosophila melanogaster
Source: FlyBase phenotype annotations (phenotypic class, or the anatomical structure affected)

Electron dense inner rim of a nurse cell ring canal.

Genes whose perturbation gives this phenotype (3):
- cher (cheerio): cher<1> PMID:9093858
- kel (kelch): kel<ORF1-R.otu.Tag:MYC> PMID:9265647
- Src64B (Src oncogene at 64B): Src64B<PI> PMID:12223401

Identifier: FBbt:00004881
Parent terms: is a nurse cell ring canal rim
